GO term: UDP-glucose transmembrane transport
Species: Aspergillus nidulans FGSC A4
Database: Gene Ontology annotations
Description: The process in which UDP-glucose is transported across a membrane.
Identifier: GO:0015786
Parent terms: is a pyrimidine nucleotide-sugar transmembrane transport
Child terms with annotated genes: UDP-glucose transmembrane transport into endoplasmic reticulum (1)
Aspect: biological process
Evidence codes: IBA biological aspect of ancestor

Genes annotated directly (1):
- ANIA_03948 (putative nucleotide-sugar transporter): involved in, IBA

Further genes annotated to more specific terms (1):
- hut1
